# PMC8724844-bt-30-1-98-supple2.xlsx-Hallmark pathways-JUNB JUNB

Organism: Homo sapiens
Source: Enrichr library Rummagene transcription factors
Set type: gene sets mined from supplementary tables of open-access papers
Resource: https://rummagene.com/

Genes (47):
CDKN1A F2 STAT1 TFF1 KLK1 TJP1 ATF4 NXF1 B4GALT1 SOCS2 PGK1 ACAA1 PAX6 IL4R SHH MX2 SCP2 PTPRC FDPS NDUFS3 JAG1 FABP4 ANGPTL4 ABCD3 COL3A1
C2 CDH16 GSR GREB1 POLR2H ACTN1 PCNA ACTA1 FADS1 MX1 ARHGEF2 CASP3 CXCL10 SLC19A1 MAPK8 CYP1A1 VCAN ARCN1 PDHA2 ALAS2 TGFBR1 AURKA

Study: PMC8724844
